Organism: Homo sapiens
Source: CellMarker 2.0
Tissue: White adipose tissue
Condition: normal

Marker genes (1):
- Leptin: experiment (PMID 28469599)

Cell type: Mesenchymal stem cell, White adipose tissue
Cell Ontology: CL:0000134
Papers: The Role of Thyrotropin Receptor Activation in Adipogenesis and Modulation of Fat Phenotype. Frontiers in endocrinology 2017 (PMID 28469599)
